Organism: Homo sapiens
Source: Harmonizome dataset DGIdb Drug Targets 2026
Set type: drug
Association: protein-drug associations by data aggregation and curation
Measurement: association by data aggregation

Genes (18):
- PIK3R6 (phosphoinositide-3-kinase regulatory subunit 6)
- PIK3R4 (phosphoinositide-3-kinase regulatory subunit 4)
- RPS6 (ribosomal protein S6)
- PIK3R3 (phosphoinositide-3-kinase regulatory subunit 3)
- PIK3R5 (phosphoinositide-3-kinase regulatory subunit 5)
- PIK3R2 (phosphoinositide-3-kinase regulatory subunit 2)
- PIK3R1 (phosphoinositide-3-kinase regulatory subunit 1)
- PIK3C2G (phosphatidylinositol-4-phosphate 3-kinase catalytic subunit type 2 gamma)
- PIK3C2A (phosphatidylinositol-4-phosphate 3-kinase catalytic subunit type 2 alpha)
- PIK3C2B (phosphatidylinositol-4-phosphate 3-kinase catalytic subunit type 2 beta)
- PIK3C3 (phosphatidylinositol 3-kinase catalytic subunit type 3)
- PIK3CA (phosphatidylinositol-4,5-bisphosphate 3-kinase catalytic subunit alpha)
- PIK3CD (phosphatidylinositol-4,5-bisphosphate 3-kinase catalytic subunit delta)
- PIK3CB (phosphatidylinositol-4,5-bisphosphate 3-kinase catalytic subunit beta)
- PIK3CG (phosphatidylinositol-4,5-bisphosphate 3-kinase catalytic subunit gamma)
- PTEN (phosphatase and tensin homolog)
- BRAF (B-Raf proto-oncogene, serine/threonine kinase)
- MTOR (mechanistic target of rapamycin kinase)

Gene set: SONOLISIB
Link: https://dgidb.org/results?searchType=drug&searchTerms=SONOLISIB
